MP_ABNORMAL_ENTERIC_NEURON_MORPHOLOGY
Mus musculus, MSigDB 2026.2.Mm, Mammalian Phenotype Ontology

any structural anomaly of the neurons that innervate the esophagus, stomach, small and large bowel

Exact source: MP:0001046

Members (22):
- Artn (artemin)
- Ascl1 (achaete-scute family bHLH transcription factor 1)
- Cdnf (cerebral dopamine neurotrophic factor)
- Ece1 (endothelin converting enzyme 1)
- Edn3 (endothelin 3)
- Ednrb (endothelin receptor type B)
- Gdnf (glial cell line derived neurotrophic factor)
- Gfra1 (glial cell line derived neurotrophic factor family receptor alpha 1)
- Hlx (H2.0-like homeobox)
- Igsf3 (immunoglobulin superfamily, member 3)
- Ihh (Indian hedgehog)
- Kif26a (kinesin family member 26A)
- Lmna (lamin A)
- Nrtn (neurturin)
- Ret (ret proto-oncogene)
- Sall4 (spalt like transcription factor 4)
- Shh (sonic hedgehog signaling molecule)
- Slc6a4 (solute carrier family 6 (neurotransmitter transporter, serotonin), member 4)
- Sox10 (SRY (sex determining region Y)-box 10)
- Spry2 (sprouty RTK signaling antagonist 2)
- Tlx2 (T cell leukemia, homeobox 2)
- Zic2 (zinc finger protein of the cerebellum 2)
